Organism: Homo sapiens
Source: Human Phenotype Ontology gene annotations

Genes with this phenotype in their diseases (5):
- SNRPN (small nuclear ribonucleoprotein polypeptide N): Prader-Willi syndrome due to paternal deletion of 15q11q13 type 2 (ORPHA:177904, frequent); Prader-Willi syndrome due to paternal deletion of 15q11q13 type 1 (ORPHA:177901, frequent); Prader-Willi syndrome due to maternal uniparental disomy of chromosome 15 (ORPHA:98754, frequent)
- OCA2 (OCA2 melanosomal transmembrane protein): Prader-Willi syndrome due to paternal deletion of 15q11q13 type 2 (ORPHA:177904, frequent); Prader-Willi syndrome due to paternal deletion of 15q11q13 type 1 (ORPHA:177901, frequent); Prader-Willi syndrome due to maternal uniparental disomy of chromosome 15 (ORPHA:98754, frequent)
- MAGEL2 (MAGE family member L2): Prader-Willi syndrome due to paternal deletion of 15q11q13 type 2 (ORPHA:177904, frequent); Prader-Willi syndrome due to paternal deletion of 15q11q13 type 1 (ORPHA:177901, frequent); Prader-Willi syndrome due to maternal uniparental disomy of chromosome 15 (ORPHA:98754, frequent)
- DOCK7 (dedicator of cytokinesis 7): Early-onset epileptic encephalopathy-cortical blindness-intellectual disability-facial dysmorphism syndrome (ORPHA:411986, frequent)
- NDN (necdin, MAGE family member): Prader-Willi syndrome due to paternal deletion of 15q11q13 type 2 (ORPHA:177904, frequent); Prader-Willi syndrome due to paternal deletion of 15q11q13 type 1 (ORPHA:177901, frequent); Prader-Willi syndrome due to maternal uniparental disomy of chromosome 15 (ORPHA:98754, frequent)

Phenotype: Occipital cortical atrophy
Atrophy of the occipital cortex.
Identifier: HP:0012105
Parent terms: is a Cerebral cortical atrophy
